Factor: hif-1 (Hypoxia-inducible factor 1;PAS domain-containing protein)
Species: Caenorhabditis elegans
Database: ChIP-Atlas target genes
Method: ChIP-seq peaks within 1 kb of the transcription start site, averaged over public experiments; at most 1,000 genes are listed

Genes ranked by mean peak score (138):
C55C3.8, Y57G11C.8, frm-5.2, C26H9A.3, F39E9.14, clec-9, Y80D4G.2, Y62E10A.3, srh-246, K08D8.6, K08D8.1, Y57G11C.1130, Y51B9A.5, ZK1053.2, C53C11.4, fbxa-75, trf-2, sre-47, Y71A12B.12, Y47H10A.4, Y8A9A.2, ugt-24, C49A9.6, pck-2, clc-23,
F26H9.5, nhr-57, elk-2, rhy-1, srv-21, clec-175, unc-82, clec-223, sdz-19, srt-28, C24B9.3, K08E7.8, Y62H9A.7, srz-32, str-52, srbc-20, Y1A5A.1, C36E8.6, T27A8.7, T13G4.4, fbxa-221, Y23H5B.3, sqrd-1, C17H11.4, irld-1,
ZK1248.17, Y81B9A.2, H41C03.3, tasp-1, rnf-113, K01G5.10, rgs-8.2, rgs-8.1, C03B1.10, egas-1, C04A11.5, egg-5, F44E5.4, K08F11.1, Y59A8B.24, iff-2, F54C9.14, B0284.3, cox-5A, rpl-18A, cyc-2.1, Y17G9B.5, nspe-6, hlh-30, mif-4,
ipla-6, rpa-2, W09C5.12, rpl-35, Y60A9A.1, set-16, drr-2, rpl-3, rpl-15, K11H12.8, K11H12.1, gst-19, gst-16, tag-340, sdha-1, nhl-2, mog-4, mai-1, gpd-2, epn-1, nlp-4, F59C6.18, mrps-21, jmjd-1.2, catp-1,
F29B9.11, rips-1, R08E5.1, rbr-2, pck-1, cdo-1, serp-1.1, ins-39, cdc-48.1, C06A1.6, cbp-1, asp-19, taap-1, pccb-1, nhr-141, ndk-1, cert-1, skn-1, dnj-13, F54D5.9, klp-6, epg-9, Y65A5A.2, ins-13, pqn-51,
Y105C5A.10, K11D12.14, phdh-1, ZC262.7, ints-8, fkb-1, eel-1, srsx-6, rps-19, nurf-1, hsr-9, ftn-1, ftn-2
